RUXOLITINIB
Homo sapiens, Enrichr library DGIdb Drug Targets 2024

Set type: protein targets of a drug or compound
Resource: https://dgidb.org/

Genes (12):
TP53, JAK2, FLT3, BRAF, PLAUR, CRLF2, IL7R, JAK1, CSF3R, VHL, JAK3, SH2B3
